# glutathione biosynthetic process

Organism: Escherichia coli K-12
Source: Gene Ontology annotations
Aspect: biological process
Evidence codes: IBA biological aspect of ancestor; IEA electronic annotation; IMP mutant phenotype

The chemical reactions and pathways resulting in the formation of glutathione, the tripeptide glutamylcysteinylglycine, which acts as a coenzyme for some enzymes and as an antioxidant in the protection of sulfhydryl groups in enzymes and other proteins.

Genes annotated directly (2):
- gshA (glutamate--cysteine ligase): acts upstream of or within, IMP PMID:1096956 | involved in, IEA; IBA
- gshB (glutathione synthetase): acts upstream of or within, IMP PMID:1096956; IMP PMID:1100598 | involved in, IEA; IBA

Identifier: GO:0006750
Synonyms: glutathione anabolism; glutathione biosynthesis; glutathione formation; glutathione synthesis
Parent terms: is a glutathione metabolic process; is a nonribosomal peptide biosynthetic process; is a modified amino acid biosynthetic process; is a sulfur compound biosynthetic process
